Organism: Mus musculus
Source: TransmiR v3, ChIP-seq

Level 1: binding at a predicted promoter (126):
mmu-mir-7085, mmu-mir-1905, mmu-mir-7216, mmu-mir-181c, mmu-mir-212, mmu-mir-1901, mmu-mir-6546, mmu-mir-8109, mmu-mir-12186, mmu-mir-544, mmu-mir-7088, mmu-mir-6995, mmu-mir-3063, mmu-mir-1945, mmu-mir-6369, mmu-mir-132, mmu-mir-484, mmu-mir-342, mmu-mir-486a, mmu-mir-292a, mmu-mir-1199, mmu-mir-9-3, mmu-mir-1970c, mmu-mir-291b, mmu-mir-3086,
mmu-mir-293, mmu-mir-138-2, mmu-mir-10a, mmu-mir-1956, mmu-mir-219a-1, mmu-mir-6927, mmu-mir-487b, mmu-mir-294, mmu-mir-6376, mmu-mir-12202, mmu-mir-7671, mmu-mir-8105, mmu-mir-12206, mmu-mir-9-2, mmu-mir-12197, mmu-mir-5104b, mmu-mir-20a, mmu-mir-3083b, mmu-mir-204, mmu-mir-701, mmu-mir-5129, mmu-mir-291a, mmu-mir-688, mmu-mir-12180, mmu-mir-383,
mmu-mir-5126, mmu-mir-101c, mmu-mir-124b, mmu-mir-12192, mmu-mir-692-2, mmu-mir-17, mmu-mir-762, mmu-mir-126a, mmu-mir-8091, mmu-mir-5627, mmu-mir-6974, mmu-mir-290a, mmu-mir-9b-3, mmu-mir-381, mmu-mir-295, mmu-mir-5136, mmu-mir-142a, mmu-mir-9718, mmu-mir-7235, mmu-mir-5124a, mmu-mir-7240, mmu-mir-142b, mmu-mir-5135, mmu-mir-7658, mmu-mir-1191b,
mmu-mir-12203, mmu-mir-1942, mmu-mir-1906-1, mmu-mir-3099, mmu-mir-12181, mmu-mir-7023, mmu-mir-770, mmu-mir-12193, mmu-mir-6347, mmu-mir-1231, mmu-mir-5119, mmu-mir-8111, mmu-mir-19b-1, mmu-mir-92a-1, mmu-mir-135b, mmu-mir-18a, mmu-mir-12194, mmu-mir-5103, mmu-mir-6917, mmu-mir-12201, mmu-mir-3075, mmu-mir-12205, mmu-mir-6537, mmu-mir-12188, mmu-mir-7055,
mmu-mir-34a, mmu-mir-19a, mmu-mir-3471-1, mmu-mir-1970b, mmu-mir-1932, mmu-mir-12185, mmu-mir-5620, mmu-mir-7239, mmu-mir-8120, mmu-mir-5615-1, mmu-mir-497b, mmu-mir-7040, mmu-mir-12191, mmu-mir-6236, mmu-mir-7012, mmu-mir-804, mmu-mir-3473c, mmu-mir-181d, mmu-mir-539, mmu-mir-1946b, mmu-mir-695, mmu-mir-1271, mmu-mir-3083, mmu-mir-146b, mmu-mir-681,
mmu-mir-692-3

Level 2: binding at a promoter supported by high-throughput data (528):
mmu-let-7a-1, mmu-let-7b, mmu-let-7c-2, mmu-let-7d, mmu-let-7e, mmu-let-7f-1, mmu-let-7f-2, mmu-let-7g, mmu-let-7i, mmu-mir-101a, mmu-mir-101b, mmu-mir-103-1, mmu-mir-103-2, mmu-mir-106a, mmu-mir-106b, mmu-mir-107, mmu-mir-10b, mmu-mir-1190, mmu-mir-1191a, mmu-mir-1192, mmu-mir-1198, mmu-mir-1224, mmu-mir-1247, mmu-mir-1249, mmu-mir-125a,
mmu-mir-128-1, mmu-mir-1291, mmu-mir-1306, mmu-mir-130a, mmu-mir-139, mmu-mir-140, mmu-mir-146a, mmu-mir-147, mmu-mir-148a, mmu-mir-148b, mmu-mir-149, mmu-mir-151, mmu-mir-152, mmu-mir-153, mmu-mir-155, mmu-mir-15a, mmu-mir-15b, mmu-mir-16-1, mmu-mir-16-2, mmu-mir-1668, mmu-mir-182, mmu-mir-183, mmu-mir-1839, mmu-mir-1843a, mmu-mir-1843b,
mmu-mir-185, mmu-mir-186, mmu-mir-188, mmu-mir-1892, mmu-mir-1893, mmu-mir-1894, mmu-mir-1898, mmu-mir-18b, mmu-mir-1902, mmu-mir-191, mmu-mir-1927, mmu-mir-1929, mmu-mir-1930, mmu-mir-1931, mmu-mir-1933, mmu-mir-1934, mmu-mir-1936, mmu-mir-1938, mmu-mir-193a, mmu-mir-193b, mmu-mir-1943, mmu-mir-1947, mmu-mir-1948, mmu-mir-1949, mmu-mir-1950,
mmu-mir-1951, mmu-mir-1955, mmu-mir-1957a, mmu-mir-1958, mmu-mir-1960, mmu-mir-1962, mmu-mir-1964, mmu-mir-1966, mmu-mir-1967, mmu-mir-1968, mmu-mir-1981, mmu-mir-1982, mmu-mir-199b, mmu-mir-19b-2, mmu-mir-1b, mmu-mir-207, mmu-mir-20b, mmu-mir-210, mmu-mir-211, mmu-mir-2137, mmu-mir-218-1, mmu-mir-218-2, mmu-mir-219b, mmu-mir-219c, mmu-mir-21a,
mmu-mir-21b, mmu-mir-22, mmu-mir-23b, mmu-mir-24-1, mmu-mir-25, mmu-mir-26a-1, mmu-mir-26a-2, mmu-mir-26b, mmu-mir-27b, mmu-mir-2861, mmu-mir-28a, mmu-mir-28c, mmu-mir-29a, mmu-mir-29b-1, mmu-mir-29b-2, mmu-mir-29c, mmu-mir-301a, mmu-mir-3057, mmu-mir-3058, mmu-mir-3060, mmu-mir-3061, mmu-mir-3062, mmu-mir-3064, mmu-mir-3066, mmu-mir-3067,
mmu-mir-3068, mmu-mir-3069, mmu-mir-3076, mmu-mir-3077, mmu-mir-3081, mmu-mir-3082, mmu-mir-3084-1, mmu-mir-3084-2, mmu-mir-3087, mmu-mir-3088, mmu-mir-3091, mmu-mir-3092, mmu-mir-3094, mmu-mir-3095, mmu-mir-3097, mmu-mir-3098, mmu-mir-30a, mmu-mir-30c-1, mmu-mir-30c-2, mmu-mir-30d, mmu-mir-30e, mmu-mir-31, mmu-mir-3101, mmu-mir-3102, mmu-mir-3103,
mmu-mir-3108, mmu-mir-3109, mmu-mir-3112, mmu-mir-3113, mmu-mir-3154, mmu-mir-32, mmu-mir-320, mmu-mir-322, mmu-mir-324, mmu-mir-326, mmu-mir-33, mmu-mir-330, mmu-mir-331, mmu-mir-335, mmu-mir-339, mmu-mir-340, mmu-mir-343, mmu-mir-345, mmu-mir-346, mmu-mir-3473a, mmu-mir-3473d, mmu-mir-3473e, mmu-mir-3473f, mmu-mir-3473g, mmu-mir-3474,
mmu-mir-350, mmu-mir-351, mmu-mir-3535, mmu-mir-3547, mmu-mir-3569, mmu-mir-3572, mmu-mir-361, mmu-mir-3618, mmu-mir-362, mmu-mir-363, mmu-mir-365-1, mmu-mir-378a, mmu-mir-3960, mmu-mir-3971, mmu-mir-423, mmu-mir-425, mmu-mir-449a, mmu-mir-449b, mmu-mir-449c, mmu-mir-450a-1, mmu-mir-450a-2, mmu-mir-450b, mmu-mir-466q, mmu-mir-486b, mmu-mir-489,
mmu-mir-491, mmu-mir-500, mmu-mir-501, mmu-mir-503, mmu-mir-505, mmu-mir-5098, mmu-mir-5100, mmu-mir-5101, mmu-mir-5106, mmu-mir-5107, mmu-mir-5113, mmu-mir-5114, mmu-mir-5116, mmu-mir-5121, mmu-mir-5122, mmu-mir-5123, mmu-mir-5125, mmu-mir-5128, mmu-mir-5130, mmu-mir-5131, mmu-mir-5133, mmu-mir-5134, mmu-mir-532, mmu-mir-542, mmu-mir-546,
mmu-mir-551b, mmu-mir-5616, mmu-mir-5617, mmu-mir-5618, mmu-mir-5619, mmu-mir-5621, mmu-mir-5622, mmu-mir-5623, mmu-mir-5624, mmu-mir-5625, mmu-mir-5709, mmu-mir-5710, mmu-mir-574, mmu-mir-598, mmu-mir-6241, mmu-mir-6335, mmu-mir-6345, mmu-mir-6352, mmu-mir-6353, mmu-mir-6359, mmu-mir-6371, mmu-mir-6374, mmu-mir-6384, mmu-mir-6387, mmu-mir-6391,
mmu-mir-6392, mmu-mir-6399, mmu-mir-6400, mmu-mir-6403, mmu-mir-6405, mmu-mir-6407, mmu-mir-6409, mmu-mir-6418, mmu-mir-6516, mmu-mir-652, mmu-mir-653, mmu-mir-6538, mmu-mir-6539, mmu-mir-6541, mmu-mir-664, mmu-mir-676, mmu-mir-6769b, mmu-mir-677, mmu-mir-678, mmu-mir-686, mmu-mir-687, mmu-mir-6896, mmu-mir-6897, mmu-mir-6898, mmu-mir-6899,
mmu-mir-690, mmu-mir-6900, mmu-mir-6901, mmu-mir-6902, mmu-mir-6903, mmu-mir-6904, mmu-mir-6905, mmu-mir-6907, mmu-mir-6908, mmu-mir-6909, mmu-mir-691, mmu-mir-6910, mmu-mir-6911, mmu-mir-6912, mmu-mir-6913, mmu-mir-6914, mmu-mir-6915, mmu-mir-6916, mmu-mir-6918, mmu-mir-6919, mmu-mir-692-1, mmu-mir-6920, mmu-mir-6921, mmu-mir-6922, mmu-mir-6925,
mmu-mir-6926, mmu-mir-6928, mmu-mir-6929, mmu-mir-693, mmu-mir-6930, mmu-mir-6931, mmu-mir-6932, mmu-mir-6933, mmu-mir-6934, mmu-mir-6935, mmu-mir-6936, mmu-mir-6937, mmu-mir-6938, mmu-mir-694, mmu-mir-6940, mmu-mir-6941, mmu-mir-6942, mmu-mir-6943, mmu-mir-6944, mmu-mir-6945, mmu-mir-6946, mmu-mir-6947, mmu-mir-6948, mmu-mir-6950, mmu-mir-6951,
mmu-mir-6952, mmu-mir-6953, mmu-mir-6954, mmu-mir-6955, mmu-mir-6956, mmu-mir-6958, mmu-mir-6959, mmu-mir-6960, mmu-mir-6962, mmu-mir-6963, mmu-mir-6964, mmu-mir-6965, mmu-mir-6966, mmu-mir-6967-1, mmu-mir-6967-2, mmu-mir-6968, mmu-mir-697, mmu-mir-6970, mmu-mir-6971, mmu-mir-6973b, mmu-mir-6975, mmu-mir-6976, mmu-mir-6977, mmu-mir-6979, mmu-mir-698,
mmu-mir-6984, mmu-mir-6985, mmu-mir-6986, mmu-mir-6987, mmu-mir-6988, mmu-mir-6989, mmu-mir-6990, mmu-mir-6991, mmu-mir-6992, mmu-mir-6993, mmu-mir-6994, mmu-mir-6996, mmu-mir-6997, mmu-mir-6998, mmu-mir-6999, mmu-mir-700, mmu-mir-7000, mmu-mir-7001, mmu-mir-7002, mmu-mir-7003, mmu-mir-7004, mmu-mir-7005, mmu-mir-7006, mmu-mir-7008, mmu-mir-7009,
mmu-mir-7013, mmu-mir-7015, mmu-mir-7016, mmu-mir-7017, mmu-mir-7018, mmu-mir-7019, mmu-mir-702, mmu-mir-7020, mmu-mir-7021, mmu-mir-7022, mmu-mir-7024, mmu-mir-7026, mmu-mir-7027, mmu-mir-7028, mmu-mir-7029, mmu-mir-7030, mmu-mir-7031, mmu-mir-7032, mmu-mir-7033, mmu-mir-7034, mmu-mir-7035, mmu-mir-7036a, mmu-mir-7036b, mmu-mir-7037, mmu-mir-7038,
mmu-mir-7039, mmu-mir-704, mmu-mir-7041, mmu-mir-7042, mmu-mir-7043, mmu-mir-7045, mmu-mir-7046, mmu-mir-7048, mmu-mir-7049, mmu-mir-705, mmu-mir-7051, mmu-mir-7052, mmu-mir-7053, mmu-mir-7054, mmu-mir-7056, mmu-mir-7057, mmu-mir-7059, mmu-mir-706, mmu-mir-7060, mmu-mir-7061, mmu-mir-7063, mmu-mir-7064, mmu-mir-7065, mmu-mir-7067, mmu-mir-7068,
mmu-mir-7069, mmu-mir-707, mmu-mir-7070, mmu-mir-7071, mmu-mir-7073, mmu-mir-7074, mmu-mir-7075, mmu-mir-7077, mmu-mir-7078, mmu-mir-7079, mmu-mir-7080, mmu-mir-7081, mmu-mir-7082, mmu-mir-7083, mmu-mir-7084, mmu-mir-7086, mmu-mir-7087, mmu-mir-7089, mmu-mir-709, mmu-mir-7090, mmu-mir-7092, mmu-mir-7115, mmu-mir-7116, mmu-mir-7117, mmu-mir-7118,
mmu-mir-7119, mmu-mir-717, mmu-mir-719, mmu-mir-721, mmu-mir-7212, mmu-mir-7214, mmu-mir-7219, mmu-mir-7224, mmu-mir-7225, mmu-mir-7227, mmu-mir-7231, mmu-mir-7236, mmu-mir-7237, mmu-mir-7238, mmu-mir-7243, mmu-mir-744, mmu-mir-7578, mmu-mir-760, mmu-mir-761, mmu-mir-7647, mmu-mir-7648, mmu-mir-7649, mmu-mir-7650, mmu-mir-7651, mmu-mir-7652,
mmu-mir-7653, mmu-mir-7654, mmu-mir-7655, mmu-mir-7657, mmu-mir-7659, mmu-mir-7660, mmu-mir-7661, mmu-mir-7662, mmu-mir-7663, mmu-mir-7664, mmu-mir-7665, mmu-mir-7666, mmu-mir-7667, mmu-mir-7668, mmu-mir-7669, mmu-mir-7670, mmu-mir-7672, mmu-mir-7673, mmu-mir-7674, mmu-mir-7675, mmu-mir-7677, mmu-mir-7682, mmu-mir-7683, mmu-mir-7687, mmu-mir-7a-1,
mmu-mir-7b, mmu-mir-8090, mmu-mir-8092, mmu-mir-8093, mmu-mir-8094, mmu-mir-8097, mmu-mir-8098, mmu-mir-8100, mmu-mir-8101, mmu-mir-8102, mmu-mir-8104, mmu-mir-8106, mmu-mir-8107, mmu-mir-8108, mmu-mir-8112, mmu-mir-8114, mmu-mir-8118, mmu-mir-872, mmu-mir-874, mmu-mir-877, mmu-mir-879, mmu-mir-92a-2, mmu-mir-93, mmu-mir-96, mmu-mir-9768,
mmu-mir-9769, mmu-mir-98, mmu-mir-99b

Transcription factor: Pou2f1 (POU domain, class 2, transcription factor 1)
